Organism: Drosophila melanogaster
Source: Gene Ontology annotations
Aspect: cellular component
Evidence codes: IBA biological aspect of ancestor; IDA direct assay; IEA electronic annotation; NAS non-traceable author statement

Genes annotated directly (5):
- e(y)2 (enhancer of yellow 2): part of, IDA PMID:18034162; IDA PMID:27016737; NAS PMID:33602059; IBA; 1 more
- e(y)2b (enhancer of yellow 2b): part of, IBA; IEA
- xmas (xmas): part of, IDA PMID:18034162; IDA PMID:27016737; NAS PMID:33602059; IBA
- PCID2 (PCI domain-containing protein 2): part of, IDA PMID:27016737; NAS PMID:33602059; IBA
- Sem1 (Suppressor of exocyst mutations 1): part of, NAS PMID:33602059

GO term: transcription export complex 2
A protein complex that couples SAGA-dependent gene expression to mRNA export at the inner side of the nuclear pore complex (NPC). The TREX-2 complex is tethered to the inner side of the NPC via the nucleoporins Nup1 and Nup60; in S. cerevisiae it contains Sac3p, Thp1p, Sem1, Sus1p and Cdc31p.
Identifier: GO:0070390
Synonyms: Sac3-Thp1-Sus1-Sem1-Cdc31 complex; TREX-2 complex
Parent terms: is a nuclear protein-containing complex
